Gene set: familial hyperlipidemia
Species: Homo sapiens
Database: Harmonizome dataset DISEASES Text-mining Gene-Disease Association Evidence Scores
Set type: disease
Association: gene-disease associations from automated text-mining of biomedical literature
Measurement: association by text-mining

Genes (240):
USF1, APOB, LPL, LDLR, COG2, PCSK9, APOA1, INS, APOE, APOC3, LPA, APOC2, APOA2, APOA5, CETP, LCAT, LIPC, HMGCR, MTTP, PPARA, CYP7A1, ALB, LIPE, PPARG, OSBPL2,
ACE, GPIHBP1, PNLIP, LEP, SLC25A40, PLTP, F7, TXNIP, CHD1L, CRP, DLL1, C1orf159, APOC1, SREBF2, RXRG, LYPLA2, ABCA1, MYDGF, GOT2, DYNLL1, GCG, OSBPL10, COPS8, NPC1L1, VWF,
ELOVL1, HRAS, SREBF1, G6PC1, SCARB1, ABCG5, CERS4, PSTK, UXS1, LDLRAP1, SERPINC1, BUD13, CABIN1, ME2, GOT1, TGM4, SERPINE1, USF2, COG1, SMARCD1, C3, OSBPL9, SP6, ABCG8, VLDLR,
PLG, F3, PIK3C2A, TFPI, F2, FADS3, F11R, C5AR2, VCAM1, SOD2, XKR6, LMF1, GPX1, SELE, FASN, DHX40, GPX4, APOA4, ACADSB, APOD, CYP2E1, APOC4, GPX5, PPIG, GABPA,
GSPT2, FABP4, ARPC3, PON1, SCARB2, ACCS, KDM1B, PLAT, CD36, ZPR1, CYP27A1, EDN1, INTS8, PPT1, ACAT1, HSD11B1, IRAG1, HNF4A, TGIF1, GGT1, MGAM, CREB3L3, PROS1, SULT2B1, TGM6,
ALPG, ALPP, ALPL, ZNF197, SCD, BAAT, STARD8, SLC35G5, CCL2, CSTB, MTOR, ADRB3, SELP, FCGR1BP, HAAO, ACLY, SERPIND1, TF, FABP2, ICAM1, TNFRSF25, CRABP2, F12, APOBEC3G, GABPB1,
TPGS2, ATF6, CPT1A, PCSK7, MMP9, PSMA4, NOS3, FFAR1, CD4, ABCG1, OSBP, SDC2, F5, LSS, ECI1, CYP2B6, FOXC2, GALNT2, NR1H3, TFPI2, ME1, PKM, ABCD1, CD96, GCAT,
IGF1, LINC00207, LEPR, PNPO, PNPLA2, FBL, PYGB, TNF, PYGL, GNPDA1, PLA2G7, MLXIPL, IRS1, SLC37A4, SLC2A5, TCF7L2, SLC2A4, PKLR, CAT, NOX4, BCHE, IL6, ADD1, LIN7A, PYGM,
CACNB2, CYP2C8, CYP2C9, VSNL1, PON2, MNDA, ELP1, SERPINB6, AMT, SACS, INSIG1, ABCA2, C1QBP, NPC1, MMAB, CTRL, HRG, ANOS1, LRIG1, SLC67A1, TRIB1, FGB, CYP27B1, ANGPTL3, SCNN1A,
INSC, PABPN1, IL1R2, PLD2, TXN, PCDH15, HBD, SCN2A, HEXA, TNFRSF14, LST1, TNFRSF1A, CANX, BACE2, ERN1
